microcephaly and chorioretinopathy 1
Xenopus laevis, Alliance of Genome Resources disease annotations

A syndrome that is characterized by delayed psychomotor development and visual impairment, often accompanied by short stature and has material basis in homozygous or compound heterozygous mutation in the TUBGCP6 gene.

Identifier: DOID:0080105
Synonyms: MCCRP1; MICROCEPHALY AND CHORIORETINOPATHY, AUTOSOMAL RECESSIVE, 1; microcephaly and chorioretinopathy with or without mental retardation; Microcephaly and Chorioretinopathy with or without Mental Retardation, Autosomal Recessive; microcephaly with chorioretinopathy, autosomal recessive; TUBGCP6-RELATED CONDITION
Parent terms: is a autosomal recessive disease; is a Microcephaly and Chorioretinopathy
Evidence codes: IEA electronic annotation

Associated genes (1):
- tubgcp6.L (tubulin gamma complex component 6 L homeolog): implicated via orthology, IEA based on TUBGCP6 (Hsa)
